Organism: Caenorhabditis elegans
Source: WormEnrichr library Coexpression Predicted GO Biological Process 2018
Set type: genes predicted for the term from their co-expression with genes already linked to it

Genes (133):
aagr-1, aagr-2, abce-1, abt-4, AC3.5, acly-1, acox-1.4, acs-1, adt-2, agef-1, alp-1, aman-3, amt-4, asp-2, asp-3, asp-5, atad-3, B0303.11, bas-1, bcat-1, bckd-1B, bli-3, C01B10.3, C18B2.5, C27A7.5,
C38H2.2, catp-7, cept-1, chc-1, cnnm-2, copa-1, copb-1, copb-2, copg-1, cpna-1, csq-1, ctsa-1.1, ctsa-2, ctsa-3.1, dhcr-24, ears-1, ech-5, eelo-2, elo-3, epg-3, epg-5, erm-1, F56F10.1, fbl-1, fce-1,
fshr-1, gba-1, gck-3, gcn-1, gcp-2.1, gcy-12, gcy-28, glna-1, glo-4, gly-5, gon-1, gon-2, got-1.2, gta-1, gtl-1, haf-4, haf-9, him-4, hpo-29, inx-16, itr-1, K02F3.2, K12H4.7, kat-1, kcc-1,
kcc-2, klf-1, lev-11, mans-2, men-1, mrp-3, ncr-1, nep-2, nhl-1, nhx-2, nhx-8, nuo-5, oatr-1, pad-1, pah-1, pcp-1, pcp-2, pcp-3, pept-3, pgm-1, pgp-11, pgp-3, pmt-2, pod-2, pph-5,
prdh-1, R07E3.1, rhr-1, sec-23, sma-10, smp-2, spg-7, spl-1, sptl-1, srdh-1, strt-10, tank-1, tdo-2, tmem-135, tnt-2, tpi-1, trak-1, tsn-1, unc-22, uso-1, vglu-2, vha-5, vha-6, wars-1, Y16B4A.2,
Y32F6A.4, Y38F2AR.12, Y41D4A.4, Y47G6A.5, Y54E2A.4, Y7A5A.1, Y92H12A.2, zipt-2.1

Gene set: organonitrogen compound catabolic process (GO:1901565)
